MITF (melanocyte inducing transcription factor)
Homo sapiens, ChEA3, ReMap ChIP-seq library

Content: genes near the strongest ChIP-seq peaks of the factor, merged over experiments

Putative targets (1454):
BHLHE40-AS1, BHLHE40, MT-TY, MT-TC, MT-TN, MT-TA, MT-TW, MT-CO1, MT-ND2, MT-TM, MT-TQ, MT-TI, MT-TS1, MT-TD, MT-CO2, MT-TK, MT-ATP8, MT-ATP6, MT-ND1, MT-CO3, MT-TL1, MT-TG, MT-ND3, MT-TR, MT-ND4L,
MT-ND4, MT-TH, MT-TS2, MT-TL2, MT-ND5, MT-RNR2, MT-TV, MT-RNR1, LINC01816, MT-TF, MT-ND6, MT-TE, MT-CYB, MT-TT, MT-TP, SNORD1A, SNORD1B, CYGB, MIR619, SNORD1C, NEAT1, SNHG16, PRCD, PCBP1-AS1, TPCN2,
PPP1R37, NR1D1, GEMIN7-AS1, PSAP, KLF16, RNU6-128P, ATP6V0C, REXO1, GABARAP, PHF23, MC1R, LINC01730, GDF15, AMDHD2, DVL2, RNA5SP101, BAX, ATP5MF-PTCD1, IRF2BP2, PTCD1, ATP5MF, ZNF789, MIR6088, APEX1, OSGEP,
MARK4, GEMIN7, MIR5188, RNA5SP40, SNORD3J, HNRNPF, PIP4P1, ELP5, RNU7-38P, FTL, UBC, MIR3189, TSSK3, CTDNEP1, ATP6V1G1, GAPLINC, ZNF296, TUBB3, RN7SL280P, CLCN6, OLMALINC, RNU6-927P, CDC25B, CENPB, MTHFR,
MIR3142HG, CDK5, DLGAP1-AS2, SLC4A2, GET3, MLPH, SLC38A2, RN7SL792P, SSH1, MIR612, TRIR, IGF2R, NAB2, MALAT1, NEMP1, ABHD17A, SLC43A3, TMEM268, CTSD, SPEF1, RDH5, MIR130B, MIR301B, MSL1, YPEL1,
ITGA7, BLOC1S1, SCARB1, PNP, SAE1, DAO, FAM229A, CALR, ZC3H4, RAD23A, FKBP5, SNHG26, TRIB1, MIR3190, ST6GALNAC2, BMF-AS1, VGF, DLGAP1-AS1, MIR6515, MIR4653, INSIG1, RNU6-968P, CCDC85B, CTSB, TNPO2,
AP1S1, FAM53B-AS1, BBC3, SCD, SNORD93, SDF2L1, LITAF, LINC00963, MIR1249, CLDN7, CD63, PPIL2, FIBP, SPATA12, ATP6V1B2, ICAM4, TNFAIP3, SLCO4A1-AS1, FOSL1, ICAM5, AP4M1, MCM7, VILL, METTL23, JMJD6,
FARSA, BEST2, SCYL1, POLR2E, DNM1P35, MARCKSL1, RIPOR1, HYAL3, NAA80, MIR324, TRIO, DYNC1H1, STIP1, MIR106B, MIR93, MIR25, MFSD11, SLC25A13, MIR636, NDST1, FASTK, SRSF2, NDST1-AS1, ASIC3, CPEB4,
CSTB, CNPY4, TECR, LRRC25, TAF6, MIR639, DHDH, GSN-AS1, FARSA-AS1, DNAJB1, PSME2, RNA5SP383, IRF9, AP5S1, ARHGAP31-AS1, MIR3142, EPB42, GPR137B, RNF31, HSDL1, ARMC12, CYSTM1, COPS6, CTSW, DNAAF1,
MPG, TAF6L, MICOS13, DYNLT4, PLK3, SLC2A1-DT, CIMAP1C, SLC2A1, ARRDC1, RHBDF1, IFRD2, HSD11B1L, ICAM1, LINC00880, RFESD, MARCHF9, TMUB1, SERTAD1, AHCYL1, CDK4, BTBD19, TBC1D14, CORO1C, CEP295NL, REC8,
NARF, CEMP1, GPR150, KLHL6-AS1, EFEMP2, LZTS2, NARF-AS1, GALE, NARF-IT1, CHMP4A, NPC1, RHBDF2, AVPI1, MIR7703, MIR3973, DNAJB2, ANKRD23, MIR3178, ANKRD39, HMG20B, MDM4, SNORA48, EIF4A1, MNT, MIR26A1,
LINC00322, BEST1, MINCR, GPX4, WDR90, CD68, SNORD10, MED15, PSRC1, AGAP3, KLHL22, SNORA67, PCBP1, ZNF3, SLC27A4, ARHGEF3, TUBA4A, MDP1, CCDC116, EMC9, LINC02199, HMOX1, DLG4, MIDN, IER2,
POLR2G, STX10, NAT16, LINC02576, FTH1, PPP1R3E, CCN5, TRIM63, SRA1, SH2B3, STX7, MFSD12, MIR5695, GNA13, VPS11, TRIB3, IFITM10, BPHL, ACTB, FGFRL1, TMEM167B, FLYWCH1, SYCE2, SOX12, MUS81,
PPP1R15A, FAM53B, RPS14, MBLAC1, ACY1, ABHD14B, HOMEZ, SCARNA2, ARL2-SNX15, ARL2, COQ4, BEST4, TRUB2, CIRBP, GET4, VPS26C, CFL1, KLHL6, ATP13A3-DT, KAT5, ZNF487, YDJC, EEF2, MIR4530, MIR6831,
SLC25A37, GADD45GIP1, SLC35A4, ASPSCR1, BCL2L2, RRP1, CLN6, ZNF837, DBP, APBB3, ITPKB-IT1, KLHL33, CDT1, ZFP36, CCDC9, TCEA2, CHMP1B, SOX18, ENO2, SELENON, BMF, CHMP1B-AS1, PLEKHG2, RN7SL309P, PLEKHA4,
LINC01778, FERMT3, STXBP1, TSSK4, TMCC2, NAGLU, BCL2L2-PABPN1, CA11, APP, IPO4, MPDU1, TTLL4, MIR193BHG, GTF3C2, ATP5PD, ARID3A, LCN12, RPS5, CIRBP-AS1, PIAS4, MIR4754, ATP5F1D, LSMEM2, ZNF696, FBXO31,
EIF4EBP3, MIR6879, HACL2, DUS3L, CEP68, ITPKB-AS1, MIR153-1, ZCCHC3, RN7SKP249, ZBTB7B, APRT, CFAP161, C8G, LINC01970, HYAL1, ZEB2-AS1, FBXW5, SPSB2, SLC26A1, LINC01629, PLA2G4C, SCARB2, DDIT4-AS1, LENEP, SCAMP4,
IL6R-AS1, RNU7-186P, FAM47E, CNPPD1, ANTKMT, MAD2L1BP, SNX32, MKLN1, ADAT3, PSME1, ZGLP1, LINC-PINT, IL6R, CEBPE, ITGB3, DTYMK, MIR3164, PRKCE, PCGF1, LBX2, GTPBP2, MCRIP2, SEMA4C, SLC6A6, BLOC1S4,
KIAA0930, PCNT, RN7SL573P, METRN, C21orf58, TLNRD1, TBX6, SLC2A4, ARRDC1-AS1, MAP2K2, ABHD14A-ACY1, RNU6-532P, EHMT1, RETREG2, YWHAQ, ARHGAP45, LHFPL3-AS1, RPL36, FAM174C, ZBTB3, UQCC6, TDG, SENP3-EIF4A1, SNORD37, HYOU1,
ACADVL, METTL26, PEDS1, NIBAN2, STUB1, PEDS1-UBE2V1, GIPC1, LBX2-AS1, CPSF4, PCBP4, FEM1B, NEDD8-MDP1, MAP1LC3B, GMPR2, NEDD8, MAZ, DDIT4, CBARP, CYP27B1, MIR6872, JMJD8, NOTUM, TANGO2, ZEB2, ARVCF,
HSP90AB1, MIR193B, TUBB2A, ETV5-AS1, ZMYND19, SENP3, EIF2B4, SNX17, CSPG4, SNX15, TPP1, SH3PXD2B, FDX2, FBXL16, RHOT2, CSNK1D, WBP2, E2F6, BAHCC1, PIM3, TMEM105, TM9SF1, ACP5, LTBP3, TCFL5,
OTUD7B, PRRT2, EEF2K, C10orf90, ADISSP, RGS20, SNORD41, KLF10, ZNF706, HMBS, RHBDL1, PLXNA1, PLIN2, ATN1, TTYH2, LINC01132, TLX2, ARRDC2, KCNN4, MIR6821, TOM1, SERTAD3, MRFAP1L1, AGRP, MIR3917,
ADAMTSL5, ZNF627, TBC1D24, COA7, SLC30A2, ING5, ELOF1, RNA5SP473, YBX2, STMN1, EEF1AKMT3, WDFY1, TMEM134, LINC00881, ZNF497, MIR4647, NQO2, LINC01762, MIR4514, NSG1, LINC01011, SERPINE1, PPP1R35, MLANA, SMAD3,
IPO13, C20orf96, ZP3, ENO1-AS1, UBE2Q1, LINC01273, TTYH3, PPARGC1A, ABHD14A, OGDH, UTP25, SPACDR, HSBP1L1, ENO1, HAGHL, CTNNA1, TAF13, CCDC78, SYT5, KCTD2, BMI1, PSMB2, CCDC97, PIEZO1, LYPLA2,
RN7SL850P, HSD17B14, FITM1, GSG1, WDR24, RPL38, ING1, SLC35B2, ZCCHC10, MRPS2, PPP4C, UBE2Q1-AS1, GOLGA7B, RN7SL356P, MIR4505, MGAT1, MIR4482, GSTO2, POLM, DCTD, MGRN1, ATP6V0D1, RNA5SP124, NRSN2-AS1, ATP6V1H,
YPEL3, SEMA3B, IDUA, MBD6, MIR6069, MIR3909, NPB, LINC01431, CARS2, BACC1, METTL1, NRSN2, MAFF, ALYREF, UBE4B, DGKQ, MIR1908, SEMA3B-AS1, CCNDBP1, SLC23A3, DDIT3, PCYT2, TSPAN14, PABPN1, PDZD7,
ZNF697, RNU6-1337P, SFXN3, ANAPC11, UTP11, SNX30, PIERCE1, PARD6B, GOLGA7B-DT, TNFSF13, SLC18A1, MIR4750, FLAD1, PAGR1, MIR3161, CALU, MIR4740, PRR22, KDM6B, RNU6-1231P, MIR6728, AGAP2, EIF3B, SOX15, MILIP,
RNASEK-C17orf49, MAFG, HNRNPD, ZMYND8, APOLD1, RNU6-1243P, LINC01740, FOSB, UBALD1, GZF1, RNASEK, MIR4711, FCRLB, NUCB1-AS1, RAD51B, ALOX12-AS1, SNX8, MIR616, H2AX, GREB1, TAF10, ACIN1, RNU6-362P, C20orf204, HYAL2,
SLC34A1, CNPY2, MYADML2, ALDOA, FCGR2A, CYBC1, RNU7-55P, MIR195, BCOR, HDAC5, REPIN1, EIF5A, C14orf119, SLC35F6, CENPA, DCT, PLEKHH1, MIR497, MXRA7, MIR6827, PRX, TMEM229B, MIR5010, PAN2, SIAH2-AS1,
TTC9B, DDI2, IL23A, DAND5, JOSD1, TYR, MAT2A, ZNF446, AP5Z1, SLC7A1, SIAH2, RN7SL693P, TLE6, PYCR1, ZFYVE26, ZNF513, RNU6-97P, ZNF507, COMMD3-BMI1, MIR6881, GLI4, SLC61A1, VAC14-AS1, TINF2, CRYL1,
SIRT7, RPL29, SKIDA1, MIRLET7I, HSPA4, CDKN1B, LINC01465, MACROD1, TBC1D10A, NXT1, RNF225, SLCO4A1, RN7SL66P, RNU5E-6P, CCNP, MBOAT1, MIR497HG, GPR146, B4GALT3, LINC00482, RNU6-765P, ZFAND2B, TRIM67, MBP, DBI,
TSC22D2, C2orf76, PGP, ZNF775, UNC13D, WDR38, TYMS, BSG, ARHGDIA, COMMD3, RNU6-1138P, DDB1, MIR3194, GYS1, CTCF, MIR6811, ANAPC2, PHF13, SSNA1, MLLT10, CD164, MIR365A, TMEM179B, HEXIM1, C1orf54,
TYMSOS, RNU7-179P, MIR6875, PIK3C2B, RUVBL2, STK40, TMEM131, FHL3, SSPN, RNA5SP341, BHLHE41, BRICD5, RN7SKP150, TRIP6, SRRT, DSTYK, UBE2I, ATP13A3, EIF1, SNORD38A, SUMO3, DMPK, STAT5A, GPR152, MRPL40,
MIR4313, POLR3H, SLC45A2, SBNO2, CABP4, KIRREL1, PDP2, BOD1, TMEM138, GNB2, DPH2, HPS3, MIR4258, FSCN1, CYB561A3, MRPL4, APH1A, ATP6V0E2, ACOT7, ODAD1, AMOTL2, ILF3, MRPL43, CA14, SEMA4A,
STK11, NDUFS2, ZNF394, DQX1, RN7SL352P, C11orf68, QDPR, CKS1B, EIF3A, KLHL21, TWNK, PPP1R13L, RNU6-304P, ILF3-DT, SHC1, PTGES2, DRAP1, AIRN, PTGES2-DT, AKT1S1, PNKP, LRRC23, EMP3, NCOA7, SPATA2,
POLR1G, CCDC106, BCL6B, LAMTOR5, MRPL44, GSTZ1, POMT2, NEURL2, CERS4, FBXW9, TBC1D17, RPL35, TUSC2, HAPSTR1, MIR4656, USP36, CACNA1A, EFNA3, ARPC5L, SIX5, KIF3C, RN7SKP259, SNORD46, ATP6V0B, PIGX,
PDPK1, C12orf57, PSMD8, NRROS, IFI35, RNU7-1, HTRA2, UBXN1, ANXA5, CARM1, TUFM, HSPA9, SH2B1, RNF144A, RNU6-1238P, LINC01315, MESD, PLEKHF1, NRP2, PTPN18, LINC02560, SOCS2-AS1, GTPBP1, ST3GAL4, LAMTOR1,
GSEC, MIR4721, AUP1, ADAMTS4, MVP, A1BG, NPHP4, TULP2, PDIK1L, CLCN7, HMGA1, PLCD3, MLST8, SNORD55, GPS2, COMTD1, NUCB1, SNORA11B, CSF1, ACBD4, CHID1, MIR6758, MIR152, EMP1, GRASLND,
CTSA, LPXN, HNRNPDL, ENOPH1, HCN2, POLD1, SSU72, PLEKHG3, ZFP91, ZFP91-CNTF, BATF2, RNU2-15P, PLA2G6, C2CD2L, MIR6838, MIR6748, RNU6-660P, KIRREL1-IT1, FADS1, LRRN4CL, LIMD1, BCL6, MATCAP1, MRPL27, MAX,
EME1, KCNAB2, COPZ2, PTP4A2, DAPK3, NT5DC2, C9orf50, LSM10, WIPI1, OAZ1, SREBF1, ZNF584, GSK3A, DMWD, NCOA7-AS1, AGTRAP, ARL8B, RN7SL341P, LEPROT, ELAPOR1, ABCB6, RN7SKP91, SBNO1, MIR8072, RN7SL62P,
LEPR, PEAR1, RPS8, PTPN6, ZNF324, WHRN, JSRP1, PLXND1, MEF2D, HNRNPL, BNIP5, SOCS2, RN7SL466P, FRMD8, PLD6, TMEM210, LRRC26, MIR3621, FCRLA, SNHG29, TSPAN31, QTRT1, CFAP276, RNU4-9P, CEBPB,
PLTP, SEMA7A, MAEA, GIPC3, ZNF778, MAN2A2, RNF24, MIR6081, GFER, NOXO1, MIR5699, DM1-AS, H2AC25, ZNRD2-DT, NRL, ZNRD2, CARD10, CASC3, H2BC26, MIR762, CABLES1, U2AF2, HSD17B1, EPG5, ZCWPW1,
CCDC86, THAP7-AS1, CDC16, DIPK1B, CEBPB-AS1, RIMOC1, LINC00184, SNORD49B, THAP7, DNAAF3, IMP3, IDI1, LIPC, PLK5, WDR37, CORO1B, SH3PXD2A-AS1, MIDEAS, MIR378G, NTN3, BCL7C, MEPCE, WFIKKN1, SNX33, DBNDD1,
SMIM12, TAFAZZIN, SMAD2, UQCC5, COMMD9, DRC4, DNASE1L1, ZC3HAV1, TPRA1, SNORD49A, MCM2, RSPH9, NHEJ1, SYNGR3, TMEM88, MIR5093, RPL18, SLC25A39, TKFC, DEF8, ALG3, SAC3D1, DCAF11, EEF1AKMT4-ECE2, GDF11,
HNRNPM, C1orf167, TENT5B, RN7SL328P, SAFB2, SPHK2, YTHDF1, A1BG-AS1, ZNF358, RAP1GAP, MTSS2, EXOC3L1, MIR146A, KREMEN2, CLRN2, MCOLN1, FAAP20, SLC43A1, SAFB, HR, H3C4, GRN, MIR4666A, ZBTB48, PTPRH,
REEP4, AHCYL2, SLC29A1, MGA, MIR6835, LINC02692, MGAT2, NAE1, CBR3, MIR4687, RPL36AL, SLC66A2, PTDSS2, CTF1, USP48, ST6GAL1, LINC01863, RN7SL636P, FNIP2, E2F4, STX4, TUBGCP3, UAP1L1, RBM18, SNORD65,
ATXN2L, ZNF581, SIRT5, TUBA4B, CALD1, PHF20, MRRF, HEXIM2, STIM1, ZNF771, SLC46A2, ZNF580, THEM6, SLC25A25-AS1, ATP6V1A, CHRNB2, CCNL1, PLSCR1, CTNNBIP1, HEXA-AS1, MICAL1, RPL27, NOL8, ANAPC15, RNASEH2C,
NPPA-AS1, NAA50, TRIM47, CENPP, EGFR-AS1, SURF1, H2AC7, SURF2, MIR661, TGFBRAP1, E4F1, FZD4, TMED10, KISS1R, DCAF17, NPL, LMF1, RASSF1-AS1, TPRN, LBHD1, NOL3, H2BC7, PARP1, WASHC5, RARA,
HEXA, TMEM223, MIR4692, H4C4, ITPRIPL1, PHGDH, ALDH4A1, ACTN1, LYST, SETD4, SOX8, MIR591, SPATA25, MIR4470, NSMCE2, GGN, ASPH, RN7SKP114, RBM15, PITHD1, SPRED3, DYRK1B, LINC02029, HSF4, METTL8,
ACTN1-DT, RBM15-AS1, GCDH, ELOA-AS1, ADAM17, PKD2L1, DNASE2, HPS5, ID2, NFKBIE, MIR185, ERF, GTF2H1, MIR648, SETDB2, CLCF1, DRC10, TPCN1, UBAP2, CYB5D1, MOB1B, DPH7, MIR4281, FSTL1, FAM89B,
NME1, NME1-NME2, MBTPS1, RNU6-919P, MIR4425, MARVELD1, DNAAF2, CAB39L, SNORD36C, HIRA, ADAM15, CHKA, MIR548AR, CORO6, IRF2BPL, SNAI1, GAS8-AS1, TRA2B, SNORD36A, SNRPA, WEE1, MIR193A, FADS2, SNORD36B, ZNF367,
SNCB, PPRC1, KLF1, SRBD1, KDM4C, SNORD24, EIF4E1B, ZNF774, GAST, LINC01004, TMEM258, DYRK1A, MED26, UQCC3, CRTAP, CAPZB, MIR548C, RPL7A, ITGB1, MIR6514, MED22, P4HB, FLCN, TPI1, DHDDS,
FEN1, C22orf39, RN7SKP16, TSFM, LINC01888, RITA1, CYTH3, SHLD1, B4GALT2, NTN5, DDX54, EFNA4, ARAP1, MIR611, MIR4321, NPM1, MYO10, ZFP36L2, ACTMAP, MIR1290, RNU6ATAC7P, COA8, MIR4519, DCST1-AS1, LINC01063,
BAG5, RNU6-575P, LONP1, ATF4, YWHAG, SNN, TMEM203, MIR762HG, NDOR1, MIR4725, MIR365B, PRKCZ-AS1, KLHL38, RNU6-510P, PYGO2, ZNF844, LINC00656, NDUFV1, PPOX, NDUFV1-DT, SF3A3, STARD10, CIART, MFGE8, CATSPERD,
LINC01126, KLC1, ATRAID, SPATA2L, TBL2, GNG5, TICAM1, PCSK4, REEP6, CCDC142, MIR339, RN7SL277P, LINC02028, SURF6, MIR3912, TPGS1, LINC02288, LINC02545, GTF3C2-AS1, SLC5A6, TTC31, AMH, UFSP1, RNASEH1, CASKIN1,
CAMK1, TOLLIP, TNNI3, RNASEH1-DT, PFN3, DNAJC8, CREB3L3, RNU7-160P, ARFGEF2, TCF25, ARHGEF17, CACYBP, P2RX6, RNF114, TOLLIP-DT, XPNPEP1, PPP2R5C, MFN2, SLC9A8, RNY4P36, ALKBH3-AS1, KAT2B, VAPA, PTPRN, LINC01607,
TOE1, C11orf96, PTPN1, PAQR4, GAMT, CDC42EP1, HEY1, RASAL2, KMT2E, FOLR3, RASAL2-AS1, MYO18A, MIR7846, DHPS, TEKTIP1, MUTYH, TNFRSF1B, MTFR1L, GIGYF1, OSBPL1A, UNK, MIR640, TSC22D4, ILK, CIAO2A,
SCAMP5, WWP2, ID2-AS1, KMT2E-AS1, MIR4738, SLC27A5, SNORA17A, RNU6-364P, SNX1, RNU6-1127P, RNU4-27P, NFE2L1, TBC1D13, CALM1, NDUFS7, RSAD1, MIER1, KLHL12, DNAI4, RRP8, RPP25, GLB1L, MIR3605, STK16, VMA22,
ANO9, EFNA2, TONSL, ZNF24
